# UC-2 iModulon

Organism: Vibrio natriegens ATCC 14048
Source: iModulonDB, dataset precise104
Method: independent component analysis of an RNA expression compendium
Expression variance explained: 1.74%

Member genes:
- PN96_RS12695: TonB-dependent receptor [Coenzyme transport and metabolism]
- PN96_RS12700: DUF3450 domain-containing protein [Cell cycle control, cell division, chromosome partitioning]
- PN96_RS12705: MotA/TolQ/ExbB proton channel family protein [Intracellular trafficking, secretion, and vesicular transport]
- PN96_RS12710: MotA/TolQ/ExbB proton channel family protein [Intracellular trafficking, secretion, and vesicular transport]
- PN96_RS12715: biopolymer transporter ExbD [Intracellular trafficking, secretion, and vesicular transport]

Function: Unknown
Category: Uncharacterized
